# Fluoride Poisoning

Organism: Homo sapiens
Source: Rat Genome Database disease ontology annotations
Evidence codes: EXP inferred from experiment; ISO sequence orthology

Poisoning that results from chronic or acute ingestion, injection, inhalation, or skin absorption of FLUORIDE compounds.

Genes annotated directly (6):
- SHH (sonic hedgehog signaling molecule): ISO PMID:25623978
- GLI1 (GLI family zinc finger 1): ISO PMID:25623978
- ATP5F1E (ATP synthase F1 subunit epsilon): ISO PMID:21251948
- SMO (smoothened, frizzled class receptor): treatment, ISO PMID:24388991
- CDKN2A (cyclin dependent kinase inhibitor 2A): EXP from CTD PMID:30259626
- ATP5PO (ATP synthase peripheral stalk subunit OSCP): ISO PMID:21251948

Identifier: DOID:9000392
Synonyms: Fluoride Poisonings
Parent terms: is a Poisoning
